lipid tube assembly involved in organelle fission
Caenorhabditis elegans, Gene Ontology annotations

The aggregation, arrangement and bonding together of a set of macromolecules to form a macromolecular complex that contains a tube of lipid surrounded by a protein coat involved in membrane shaping of vesicle membranes as organelles undergo fission.

Identifier: GO:0060990
Synonyms: lipid tubulation involved in organelle fission
Parent terms: is a lipid tube assembly; part of organelle fission
Aspect: biological process
Evidence codes: IDA direct assay

Genes annotated directly (2):
- rme-1 (Dynamin-type G domain-containing protein): involved in, IDA PMID:19915558
- amph-1 (Amphiphysin): involved in, IDA PMID:19915558
